Organism: Danio rerio
Source: FishEnrichr library GO Cellular Component 2018
Set type: genes annotated to a Gene Ontology cellular component

Genes (15):
gnpat, hmgcra, hmgcrb, pex1, pex10, pex11a, pex11b, pex13, pex14, pex16, pex5, pex5la, pex5lb, pex6, si:ch73-21k16

Gene list: peroxisomal membrane (GO:0005778)
